Organism: Homo sapiens
Source: Probes & Drugs

Targets (25):
- GABRD (gamma-aminobutyric acid type A receptor subunit delta): positive modulator; drug target
- GABRA6 (gamma-aminobutyric acid type A receptor subunit alpha6): positive modulator; drug target
- GABRE (gamma-aminobutyric acid type A receptor subunit epsilon): positive modulator; drug target
- GABRA3 (gamma-aminobutyric acid type A receptor subunit alpha3): positive modulator; drug target
- GABRA5 (gamma-aminobutyric acid type A receptor subunit alpha5): positive modulator; drug target
- GABRB1 (gamma-aminobutyric acid type A receptor subunit beta1): positive modulator; drug target
- GABRQ (gamma-aminobutyric acid type A receptor subunit theta): positive modulator; drug target
- GRM5 (glutamate metabotropic receptor 5): antagonist
- GABRA1 (gamma-aminobutyric acid type A receptor subunit alpha1): positive modulator; drug target
- GRIN2D (glutamate ionotropic receptor NMDA type subunit 2D): antagonist; drug target
- GRIN3A (glutamate ionotropic receptor NMDA type subunit 3A): antagonist; drug target
- GRIN2A (glutamate ionotropic receptor NMDA type subunit 2A): antagonist; drug target
- GRIN2C (glutamate ionotropic receptor NMDA type subunit 2C): antagonist; drug target
- GRIN3B (glutamate ionotropic receptor NMDA type subunit 3B): antagonist; drug target
- GABRB3 (gamma-aminobutyric acid type A receptor subunit beta3): positive modulator; drug target
- GABRB2 (gamma-aminobutyric acid type A receptor subunit beta2): positive modulator; drug target
- GABRG2 (gamma-aminobutyric acid type A receptor subunit gamma2): positive modulator; drug target
- GABRA2 (gamma-aminobutyric acid type A receptor subunit alpha2): positive modulator; drug target
- GABRG1 (gamma-aminobutyric acid type A receptor subunit gamma1): positive modulator; drug target
- GRIN1 (glutamate ionotropic receptor NMDA type subunit 1): antagonist; drug target
- GABBR1 (gamma-aminobutyric acid type B receptor subunit 1): inhibitor
- GABRA4 (gamma-aminobutyric acid type A receptor subunit alpha4): positive modulator; drug target
- GABRG3 (gamma-aminobutyric acid type A receptor subunit gamma3): positive modulator; drug target
- GABRP (gamma-aminobutyric acid type A receptor subunit pi): positive modulator; drug target
- GRIN2B (glutamate ionotropic receptor NMDA type subunit 2B): antagonist; drug target

Compound: ACAMPROSATE
